histone H3K27 acetyltransferase activity
Macaca mulatta, Gene Ontology annotations

Catalysis of the reaction: acetyl-CoA + histone H3 L-lysine (position 27) = CoA + histone H3 N6-acetyl-L-lysine (position 27).

Identifier: GO:0044017
Synonyms: histone acetylase activity (H3-K27 specific); histone acetyltransferase activity (H3-K27 specific); histone H3-K27 acetyltransferase activity; histone lysine N-acetyltransferase activity (H3-K27 specific)
Parent terms: is a histone H3 acetyltransferase activity
Aspect: molecular function
Evidence codes: IEA electronic annotation

Genes annotated directly (2):
- EP300 (E1A binding protein p300): enables, IEA
- CREBBP (CREB binding protein): enables, IEA
